Transcription factor: Klf3 (Kruppel-like transcription factor 3 (basic))
Species: Mus musculus
Database: TFLink, small-scale evidence

Targets (6):
- Acta1 (actin alpha 1, skeletal muscle): inferred by curator [TRRUST]; PMID 29087512, 20404088
- Ckm (creatine kinase, muscle): inferred by curator [TRRUST]; PMID 29087512, 20404088
- Hbb-bh1 (hemoglobin Z, beta-like embryonic chain): inferred by curator [TRRUST]; PMID 12621553, 29087512
- Hbb-y (hemoglobin Y, beta-like embryonic chain): inferred by curator [TRRUST]; PMID 12621553, 29087512
- Klf8 (Kruppel-like transcription factor 8): inferred by curator [TRRUST]; PMID 29087512, 18687676
- Six4 (sine oculis-related homeobox 4): chromatin immunoprecipitation assay, inferred by curator [GTRD, TRRUST]; PMID 29087512, 20404088, 27924024
